Organism: Rattus norvegicus
Source: Alliance of Genome Resources disease annotations
Evidence codes: IEA electronic annotation

Associated genes (1):
- Lrsam1 (leucine rich repeat and sterile alpha motif containing 1): implicated via orthology, IEA based on LRSAM1 (Hsa), Lrsam1 (Mmu)

Disease: Charcot-Marie-Tooth disease axonal type 2P
A Charcot-Marie-Tooth disease type 2 that has material basis in homozygous or heterozygous mutation in the LRSAM1 gene on chromosome 9q33.
Identifier: DOID:0110169
Synonyms: Charcot-Marie-Tooth disease, type 2G; Charcot-Marie-Tooth disease, type 2P; Charcot-Marie-Tooth neuropathy, type 2G; Charcot-Marie-Tooth neuropathy, type 2P; CMT 2G; CMT2G
Parent terms: is a Charcot-Marie-Tooth disease type 2; is a autosomal dominant disease; is a autosomal recessive disease
